primary amino compound metabolic process
Homo sapiens, Harmonizome dataset GO Biological Process Annotations

The chemical reactions and pathways involving primary amino compound. (Gene Ontology, GO_1901160)

Link: http://amigo.geneontology.org/amigo/term/GO:1901160
Set type: biological process
Association: gene-biological process associations from curated gene annotations
Measurement: association by literature curation

Genes (13):
AGMAT, ATP2B2, ATP7A, AZIN2, BTBD9, DDC, GRIN2A, HTR1A, PDE1B, RNF180, SPR, TPH1, TPH2
